# integrin alpha10-beta1 complex

Organism: Macaca mulatta
Source: Gene Ontology annotations
Aspect: cellular component
Evidence codes: IBA biological aspect of ancestor; IEA electronic annotation

An integrin complex that comprises one alpha10 subunit and one beta1 subunit.

Genes annotated directly (2):
- ITGB1 (integrin subunit beta 1): part of, IEA
- ITGA10 (integrin subunit alpha 10): part of, IBA; IEA

Identifier: GO:0034680
Synonyms: alpha10-beta1 integrin complex
Parent terms: is a integrin complex
